BAY_294
Homo sapiens, Probes & Drugs

Targets (32):
- ADRA1A (adrenoceptor alpha 1A): biochemical pActivity 6.35
- ADRA1B (adrenoceptor alpha 1B): biochemical pActivity 7.02
- ADRA1D (adrenoceptor alpha 1D): biochemical pActivity 6.4
- ADRA2A (adrenoceptor alpha 2A): biochemical pActivity 6.89
- ADRA2B (adrenoceptor alpha 2B): biochemical pActivity 6.07
- ADRA2C (adrenoceptor alpha 2C): biochemical pActivity 7.02
- CHRM1 (cholinergic receptor muscarinic 1): biochemical pActivity 6.5
- CHRM2 (cholinergic receptor muscarinic 2): biochemical pActivity 5.83
- CHRM4 (cholinergic receptor muscarinic 4): biochemical pActivity 6.52
- CHRM5 (cholinergic receptor muscarinic 5): biochemical pActivity 6.28
- DRD1 (dopamine receptor D1): biochemical pActivity 6.14
- DRD2 (dopamine receptor D2): biochemical pActivity 5.63
- DRD3 (dopamine receptor D3): biochemical pActivity 6.06
- HRH1 (histamine receptor H1): biochemical pActivity 5.87
- HRH2 (histamine receptor H2): biochemical pActivity 7.67
- HRH4 (histamine receptor H4): biochemical pActivity 5.72
- HTR1A (5-hydroxytryptamine receptor 1A): biochemical pActivity 6.41
- HTR1B (5-hydroxytryptamine receptor 1B): biochemical pActivity 5.75
- HTR1D (5-hydroxytryptamine receptor 1D): biochemical pActivity 7.03
- HTR2A (5-hydroxytryptamine receptor 2A): biochemical pActivity 7.16
- HTR2B (5-hydroxytryptamine receptor 2B): biochemical pActivity 7.13
- HTR2C (5-hydroxytryptamine receptor 2C): biochemical pActivity 6.15
- HTR5A (5-hydroxytryptamine receptor 5A): biochemical pActivity 5.98
- HTR7 (5-hydroxytryptamine receptor 7): biochemical pActivity 6.16
- KRAS (KRas proto-oncogene, GTPase): biochemical pActivity 5.63; cellular pActivity 5.63
- OPRK1 (opioid receptor kappa 1): biochemical pActivity 6.08
- OPRM1 (opioid receptor mu 1): biochemical pActivity 6.07
- SLC6A2 (solute carrier family 6 member 2): biochemical pActivity 5.68
- SLC6A3 (solute carrier family 6 member 3): biochemical pActivity 5.78
- SLC6A4 (solute carrier family 6 member 4): biochemical pActivity 5.37
- SOS1 (SOS Ras/Rac guanine nucleotide exchange factor 1): biochemical pActivity 5.52; cellular pActivity 5.34
- TMEM97 (transmembrane protein 97): biochemical pActivity 6.2
